Gene set: finding
Species: Homo sapiens
Database: Harmonizome dataset GeneRIF Biological Term Annotations
Description: Objective evidence of disease perceptible to the examining physician (sign) and subjective evidence of disease perceived by the patient (symptom).. Clinical manifestations that can be either objective when observed by a physician, or subjective when perceived by the patient. (Experimental Factor Ontology, EFO_0003765)
Set type: biological term
Association: gene-biological term associations from literature-supported statements describing functions of genes
Measurement: association by literature curation

Genes (570):
TERT, DRD4, APOA1, MTMR6, REG1B, KLC1, TOP2A, FGFR1, RELN, PRTN3, ADAMTS13, EFNA5, OTSC2, GP6, SCARB2, TP53, ROGDI, PIK3CA, SEPTIN11, TP53INP1, SPRED3, ACTN3, ESR1, GBA1, CDKN1A,
TSC1, IDO1, GRN, EIF2A, VEGFA, GHRL, SLC7A9, BDKRB1, MID1, LRMDA, ATP1A3, PROC, HLA-A, CTNNB1, GDF15, GAD2, MMP3, FFAR1, CCL8, TRPM7, CREBBP, MDM2, CACNA1C, SLITRK1, PRRX1,
TFR2, DIO2, CXCL9, OCRL, ADRA2A, IGF1, TNF, FBXO41, AGT, MTHFR, VIL1, CCND2, DSTYK, JAK2, SOCS7, NLGN4X, SPP1, PEMT, GJB2, SEPTIN8, GP1BA, WT1, RLBP1, PGR, RGS4,
PPP2R2A, CRYAB, MIR27B, SERPINA12, FGFR3, MMP1, LCE3C, LPA, EEF1A1, NR2E3, UMOD, SNCA, FABP2, MTNR1A, CASP3, PTK2B, PHGDH, KIF21A, NFKBIA, EPHX2, EPX, XRCC1, GPR143, NRAS, ACADS,
NPHS2, CRTC1, PDGFD, SLC16A2, MIR31, HSD17B10, IKZF3, DPP4, DCX, CRYBB2, MEFV, PTTG1, PTPN11, CSF1R, FCER1A, CYP19A1, SOX10, HMGB1, SLC6A3, GHRH, HAMP, BDKRB2, SLC6A4, SERPINA10, PRKN,
NF1, TGFBI, CBX5, PTCH1, AQP1, DISC1, GPR174, APOL1, CIB1, ERAP2, GSTT1, PAM16, HOXD13, BTG1, OIT3, SERPINB2, NEUROG3, MVP, ERBB4, MKI67, CLIC1, SMAD4, ANGPTL3, SCN2A, FOXP3,
NRG1, RAMP1, KDR, MUC1, RET, TMPRSS2, TRPM6, APP, FKBP5, FLT1, DRD2, SPG11, FASLG, PCSK9, BRAF, JUN, EPCAM, KMT2A, MIR135B, C6, TPO, FZD7, USP30, EDN1, F2RL1,
CRP, CCR5, IL18, TSLP, TCF4, MME, TWNK, CLTRN, TNFSF8, MAP2K2, FSHR, CDK6, DDX3Y, EGFR, NOS3, DAZ1, TARDBP, MMP8, ANKK1, GJB1, HLA-G, GABRB3, HSPA1A, MDK, PHF6,
MEN1, MDGA2, NTNG1, APOB, HSD3B2, CCL2, LEP, BCL2, PLAG1, CPS1, TP73, PTGS2, CLU, UCHL1, CYP2E1, VDR, VCP, CXCL8, FGF23, ADD1, CCL11, NGFR, CX3CL1, RETN, S100B,
IL1B, KCNA3, F13A1, FLT4, HLA-DRB1, SERPINE1, GIGYF2, GJA3, IL1RN, HRAS, CD40LG, CDH1, MMP9, RARRES2, H19, GABRA1, MICA, RPGR, SIRT1, AQP8, HSP90AA1, ANG, GPLD1, STUB1, SCGN,
NEWENTRY, SEPTIN5, AURKA, MAPK1, ATM, IL13, E2F1, SCN1A, ALK, TRPV1, TNC, AGA, MIR17, LPL, PEBP1, NOTCH3, EDN3, DNMT3B, CDAN1, SMN2, DEFA1, CYP21A2, SMAD3, TNNI3K, TNFRSF11B,
ADRB3, ATXN8OS, DMD, EDA, MMP2, TSHR, ABCA1, CSNK2A1, PRKAR1A, SLC20A2, CHKA, POGLUT1, NFATC2, NOXA1, CERS6, C4A, MBL2, CAPN3, TNFSF11, CFTR, RBP4, LEPR, FGF21, PRODH, TNFRSF1A,
MAOA, NCSTN, CDKN1B, XRCC3, BEST1, UBE2I, CNP, HP, EIF4G1, GCG, THBS1, NPM1, PECAM1, SGCD, PNPLA3, PPFIA1, FGG, ADIPOQ, CD99, MTM1, COMT, NFE2L2, FAAH, DISP1, COCH,
NR3C2, EGR1, PNPT1, CYP2R1, MYCN, GNB3, POU5F1, HOXA7, TOMM40, CEBPB, HNRNPA2B1, OCLN, UCP1, RDX, INHBA, DOCK4, BMP2, TACR2, NUB1, AR, CFH, RASA1, CGB5, PTEN, SCAMP2,
USP10, CNR1, HMGCL, NPHS1, MSH6, HIF1A, OGG1, HNRNPA3, TGM6, KCNJ15, ROBO2, ASIC3, JAK3, SLC2A10, PRKDC, PLIN1, ATF4, GADD45A, POLN, TFRC, PEX6, NOS1AP, FHL1, TWIST1, RHCG,
SP110, CEACAM1, FGF2, DPAGT1, TTR, RP1, STAT4, PPT1, ELK1, THSD7A, ASPM, ABCA4, HGF, SLC11A1, TACR1, MSLN, PARP1, CDKN2A, STAT3, ILK, TF, DRD1, IL6, CYP27B1, KIRREL1,
LRRK2, RMRP, CHDH, CHGA, GRM7, CD22, CYP4V2, ABL1, DCLRE1C, MAG, CEBPA, SELENOP, DLC1, GSTA4, FOLH1, MSH2, FTL, SYP, AIP, PMP22, FH, PNLIPRP2, VEGFC, MIR27A, PINK1,
DIO1, SHH, CHGB, MYOT, GATA3, SCN5A, TLR9, CD8A, PRDX1, CD69, FDFT1, BDNF, NOD2, WDR36, MC4R, DRD3, MAPT, KIT, INPP5D, SH3GLB1, CLCN2, GSTM1, ERG, MAPK8IP3, CD47,
TOMM70, FUS, SERPINB5, ESR2, IGH, NOTCH4, SLC2A2, CBR3, REG1A, IFIT3, CHMP2B, HNRNPA1, G6PD, CXCR4, TREM1, LCE3B, WNT5A, SLC26A4, MTOR, ACE, CXCL14, CILP, CDH13, ABCA3, C4B,
CD44, FABP4, ABCB1, PTPN22, WFDC2, GFOD3P, IKBKB, BRCA2, SPOP, SFTPC, HIPK3, ANGPTL4, CD28, PRKCB, SF3B1, FBN1, SOD2, TNFRSF8, CCR3, CRHR1, PLA2R1, AKT1, RAB8A, KIF11, GNAS,
PABPC1, HCK, BMP4, BAP1, TNNT2, ARX, AKT2, PTK2, DAB1, FOXO3, STAT5B, KLK10, FTO, ITGA4, MLH1, PRNP, MIR134, LCT, SORL1, IQGAP1, SIRT3, PMS2, LINS1, KRAS, KCNV2,
PITPNM3, RAD51, EPOR, MFN2, CCN2, FABP1, NTM, MUC16, F2, CTLA4, LRP6, FCGR1A, TGFB1, FCGR2A, CRYAA, GNAQ, KLF4, ADARB2, FOXO1, MAP2K1, NAGS, SLC18A2, APOE, TPH2, F7,
USP7, TLR4, WFS1, TBX3, HTR2C, HFE, EPHX1, ADAR, GADD45B, F5, FMR1, NSD1, ADRA2B, ASPA, BRCA1, ETV4, PPARG, KIR3DL1, GRB10, GLI2
